Null pituitary adenoma
Homo sapiens, Orphanet rare diseases and associated genes

Identifier: ORPHA:314790
Parent terms: is a Non-functioning pituitary adenoma

Associated genes (2):
- MEN1 (menin 1): major susceptibility factor, PMID:23321498
- AIP (AHR interacting HSP90 co-chaperone): major susceptibility factor, PMID:23321498
